Organism: Homo sapiens
Source: Gene Ontology annotations
Aspect: biological process
Evidence codes: ISS sequence or structural similarity

Genes annotated directly (1):
- NTF4 (neurotrophin 4): involved in, ISS PMID:10479455

GO term: sensory organ boundary specification
The process in which boundaries between a sensory organ and the surrounding tissue are established and maintained.
Identifier: GO:0008052
Synonyms: sense organ boundary specification
Parent terms: is a formation of animal organ boundary; part of sensory organ development
